Curated Gene Ontology annotations of one organism
Evidence codes: EXP inferred from experiment; IDA direct assay; IMP mutant phenotype; ISS sequence or structural similarity

magnetosome assembly (biological process, GO:0140923)
- mamK-like (MamK-like protein): involved in, IMP PMID:24957623
- mamK (Actin-like protein MamK): involved in, IMP PMID:16373532
- mamA (Magnetosome protein MamA): involved in, IMP PMID:15004275
- mamJ (Magnetosome-associated protein MamJ): involved in, IMP PMID:21883528
- limJ (MamJ paralog LimJ): involved in, IMP PMID:21883528

response to magnetism (biological process, GO:0071000)
- amb0994 (Methyl-accepting chemotaxis protein Amb0994): involved in, IMP PMID:24877161

cell pole (cellular component, GO:0060187)
- amb2333 (Methyl-accepting chemotaxis protein Amb2333): located in, IDA PMID:20471399
- amb0994: located in, IDA PMID:20471399

cytoplasm (cellular component, GO:0005737)
- mamK-like: located in, IDA PMID:20161777
- mamK: located in, EXP PMID:16373532
- mamU (Putative lipid kinase MamU): located in, IDA PMID:27481925

cytoskeleton (cellular component, GO:0005856)
- mamK-like: located in, IDA PMID:20161777
- mamK: located in, IDA PMID:16373532

magnetosome (cellular component, GO:0110143)
- mamA: located in, IDA PMID:15004275
- mamR (Magnetosome protein MamR): located in, ISS
- mamJ: located in, IDA PMID:20212111; located in, EXP PMID:27481925
- limJ: located in, EXP PMID:16303747; located in, IMP PMID:21883528

magnetosome membrane (cellular component, GO:0110146)
- mamC (Magnetosome protein MamC): located in, IDA PMID:12496282; located in, EXP PMID:16303747; located in, EXP PMID:21414040
- mamS (Magnetosome protein MamS): located in, EXP PMID:16303747; located in, IMP PMID:20212111
- mamF (Magnetosome protein MamF): located in, IDA PMID:21414040
- mms6 (Magnetite biomineralization protein Mms6): located in, IDA PMID:12496282; located in, EXP PMID:27759096; located in, EXP PMID:16303747
- mamX (Magnetosome protein MamX): located in, EXP PMID:16303747; located in, ISS
- mms5 (Magnetosome protein Mms5): located in, IDA PMID:12496282; located in, EXP PMID:16303747
- mamE (Magnetosome formation protease MamE): located in, EXP PMID:20161777; located in, ISS
- mamB (Magnetosome protein MamB): located in, ISS
- mamM (Magnetosome protein MamM): located in, ISS
- mamY (Liposome tubulation protein MamY): located in, IDA PMID:20345667
- mamO (Probable membrane transporter protein MamO): located in, IDA PMID:27302060
- mamQ1 (Magnetosome protein MamQ 1): located in, ISS
- mamT (Magnetosome protein MamT): located in, IMP PMID:20212111
- mamH (Magnetosome protein MamH): located in, IDA PMID:27481925
- mamA: located in, EXP PMID:21784982; located in, EXP PMID:16303747; located in, EXP PMID:20212111
- mmsF (Magnetosome protein MmsF): located in, IDA PMID:22716969; located in, EXP PMID:26884433; located in, EXP PMID:27481925
- mamD (Magnetosome protein MamD): located in, IDA PMID:12496282; located in, EXP PMID:27417732; located in, EXP PMID:16303747
- mamI (Magnetosome protein MamI): located in, IDA PMID:20212111; located in, EXP PMID:28790202
- mamL (Magnetosome protein MamL): located in, ISS
- mamZ (Magnetosome protein MamZ): located in, IDA PMID:27481925
- mamG (Magnetosome protein MamG): located in, ISS
- mamN (Magnetosome protein MamN): located in, ISS
- mamQ2 (Magnetosome protein MamQ 2): located in, ISS

plasma membrane (cellular component, GO:0005886)
- mamP (Multi-heme protein MamP): located in, IDA PMID:25048532
- mamM: located in, ISS
- mamL: located in, IDA PMID:20212111; located in, EXP PMID:27481925

ATP hydrolysis activity (molecular function, GO:0016887)
- mamK-like: enables, EXP PMID:24957623
- mamK: enables, EXP PMID:23204522; enables, EXP PMID:24957623

serine-type endopeptidase activity (molecular function, GO:0004252)
- mamE: enables, IMP PMID:26981620

Organism: Paramagnetospirillum magneticum AMB-1
